# potassium channel complex

Organism: Gallus gallus
Source: Gene Ontology annotations
Aspect: cellular component
Evidence codes: IEA electronic annotation; ISS sequence or structural similarity

An ion channel complex through which potassium ions pass.

Genes annotated directly (4):
- AKAP9 (A-kinase anchoring protein 9): part of, IEA
- KCNK7 (potassium two pore domain channel subfamily K member 7): part of, IEA
- KCNAB1 (potassium voltage-gated channel subfamily A member regulatory beta subunit 1): part of, ISS
- KCNQ1 (potassium voltage-gated channel subfamily Q member 1): part of, IEA

Further genes annotated to more specific terms (66):
KCNE4, DPP10, KCNQ4, SLC5A3, KCNC1, KCNJ11, KCNJ3, KCND3, KCNJ2, KCNH5, KCNA1, KCNMB2, KCNB1, KCNA6, ABCB8, KCNA2, KCNMB4, LRRC55, KCNB2, LRRC52, KCNS3, KCNE2, KCNMB1, CALM1, KCNQ3,
KCNE3, KCNA10, KCNJ5, KCNQ2, KCNIP4, GRIK3, KCNF1, KCNE1, LRRC26, LOC107055327, KCNG3, CTTN, KCNV2, KCNE5, KCND2, ABCC8, KCNH2, KCNA3, KCNA4, KCNC4, KCNH1, KCNJ8, KCNIP3, KCNAB2, KCNQ5,
CNTNAP2, HCN2, KCNMA1, GRIK1, KCNG2, KCNV1, GRIK4, KCNG4, KCNS1, KCNIP2, HCN3, HCN1, HCN4, KCNC2, KCNS2, KCNG1

Identifier: GO:0034705
Parent terms: is a cation channel complex
Child terms with annotated genes: voltage-gated potassium channel complex (63); inward rectifying potassium channel (3); kainate selective glutamate receptor complex (3); mitochondrial ATP-gated potassium channel complex (1)
